# OTX1 (orthodenticle homeobox 1)

Organism: Homo sapiens
Source: ChEA3 tissue library, muscle
Content: genes co-expressed with the factor in samples of this tissue

Co-expressed genes (300):
ASF1B, PAX6, NMU, FOXG1, UBE2C, CDCA5, RNASEH2A, CDC25A, RFC3, PTMA, TP73, RFC5, FBXO5, DTL, RUMY2, CDK2, ERCC6L, RFWD3, EXO1, NCAPG2, RAD54L, RUMY4, FANCA, CDC45, NKX2-4,
BORA, BLM, FANCI, RUMY1, RPS2, NCAPD3, ZWINT, MAD2L1, HPRT1, C9orf40, TROAP, TICRR, CDC7, FOXM1, ZIC5, NUSAP1, ESPL1, USP1, E2F2, BARHL2, FANCD2, ZIC2, CDC6, NCAPH, GFI1,
CDT1, MYBL2, GTSE1, RAD51AP1, PKMYT1, HDAC1, RRM2, NUP205, DHX33, TIMELESS, RPS4X, CASP2, MTFR2, PCNA, CSNK1E, MNX1, CDK1, MIS18A, RP11-423H2.1, CRYGD, DSN1, RCC2, GINS1, NEMP1, MND1,
KIF4A, PRC1, GMNN, MCM10, NEIL3, SCML2, NEK2, FANCG, SNRPB, TUBA1B, RP5-862P8.2, FEN1, DHFR, MCM4, H2AZ1, RNF138, PRDM13, PYGL, CKMT1B, BIRC5, APEX2, HMGN2, CENPH, RMI2, FOXC1,
SPDYC, MZT1, TACC3, EME1, DDX12P, GLA, NCAPD2, RECQL4, LBR, HMX2, DCLRE1B, FBL, RP11-761N21.2, CKMT1A, RFC2, SOX2, HOXD13, CKS2, NUF2, PMAIP1, NKX2-8, HASPIN, PLAC1, AURKB, KIFC1,
SPAG5, SLC35B4, MCM7, RPSA, JPT2, MCM2, PLK4, MAGEA2, RAD51, INSM1, SMIM45, NCAPG, PRELID1P1, NKX2-2, DEPDC1B, NKRF, YTHDF2, DMBX1, RPL7A, PRPS2, TPGS2, CDC25C, HAUS6, UBE2T, RPL36A,
NDC1, E2F6P4, POLA2, RADX, CAMKV, CSE1L, TMSB15A, HMGN1, TYMS, SMC4, CENPU, TOP2A, DLX4, PPP1R8, CCNE2, POC1A, E2F1, DEPDC1, RP11-819M15.2, ISL2, PLK1, RRP1B, RBM11, TCF19, SP9,
CDCA4, FGF19, CDC20, UPF3B, SASS6, RUMY3, ZBTB33, KIF11, ZWILCH, SRSF9, TPX2, CCT4, BRCA1, MAP7D2, NUP155, RPL41P2, INTS14, FOXRED2, ARF1, GPRIN1, STIL, CENPM, CDKN2A, SFTA3, NUP62CL,
MSH2, PTGES3, CRABP1, RPS7, ARHGAP19, TMPO, PAICS, MELK, PDX1, F12, RAD18, MCM6, HACD3, HNRNPAB, CCNA2, KIF2C, TLX3, RRM1, SMARCD1, HELLS, RFC4, TMEM106C, RP11-746P2.3, HMGXB4, GART,
TRIP13, BEX3, NKX2-1, OTX2, TFAP2A, SFXN1, PTBP1, EZH2, ALG6, GINS2, BEX5, CHEK1, CNOT6, LIG1, HMX1, AP000936.1, RHEBL1, RRM2P3, MCM3, DARS2, TSEN34, H2BW1, KIF18B, IQGAP3, DONSON,
RAD54B, PSRC1, EIF4A3, DUSP9, MASTL, HNRNPA1, AGK, TTK, TEDC2, YWHAE, PRR14, FIGNL1, PCDHA1, RDM1, RPL5, ANKRD34B, SMC1A, TK1, RPL8, SLAIN1, CENPA, BRIP1, SIGMAR1, IFT56, RPL39,
PRPSAP2, NUP85, SLC16A13, CIP2A, RGS16, PASK, UBE2S, NUP160, ZNF503, KLRG2, DNMT1, CBY2, POU4F1, CCNI2, XRCC6, MAGEB2, PSMC3IP, HEY1, RAX, GEMIN4, CDCA7, SYNGR4, SSRP1, VRK1, CKS1B
